GO term: hydrolase activity
Species: Aspergillus nidulans FGSC A4
Database: Gene Ontology annotations
Description: Catalysis of the hydrolysis of various bonds, e.g. C-O, C-N, C-C, phosphoric anhydride bonds, etc.
Identifier: GO:0016787
Parent terms: is a catalytic activity
Child terms with annotated genes: peptidase activity (167); hydrolase activity, acting on ester bonds (372); hydrolase activity, acting on glycosyl bonds (236); hydrolase activity, acting on ether bonds (6); hydrolase activity, acting on carbon-nitrogen (but not peptide) bonds (111); hydrolase activity, acting on acid anhydrides (335); hydrolase activity, acting on carbon-carbon bonds (9); hydrolase activity, acting on halide bonds (4); serine hydrolase activity (36); protein-phosphatidylethanolamide deconjugating activity (1); hydrolase activity, acting on carbon-sulfur bonds (1); cytosine C-5 DNA demethylase activity (2); palmitoyl hydrolase activity (4)
Aspect: molecular function
Further genes annotated only to more specific terms: 1073
Evidence codes: IBA biological aspect of ancestor; IEA electronic annotation; IMP mutant phenotype

Genes annotated directly (1):
- ANIA_01202 (protein ndxA): enables, IMP PMID:22801369; IEA

Genes annotated directly: enables, IEA (228):
ANIA_07524, cut4, ANIA_01879, ANIA_08522, ANIA_01184, ANIA_05652, ANIA_08500, ANIA_08779, ANIA_03318, ANIA_10794, ANIA_08897, ANIA_04289, ANIA_01583, ANIA_11124, ANIA_00050, ANIA_04025, cut3, ANIA_02947, ANIA_02890, ANIA_10932, ANIA_09402, ANIA_06382, AN8748, ANIA_10661, ANIA_08024,
ANIA_09524, ANIA_01418, ANIA_06251, ANIA_01713, ANIA_07711, ANIA_06812, ANIA_01148, ANIA_03982, ANIA_02711, ANIA_01255, ANIA_06640, eglD, cut1, ANIA_05839, ANIA_05483, ANIA_00855, ptpA, triA, ANIA_06085, ANIA_06723, ANIA_10043, ANIA_03601, ANIA_00139, ANIA_00164, ANIA_08204,
ANIA_01872, ANIA_00234, ANIA_10333, ANIA_10446, ANIA_01891, ANIA_02834, ANIA_03740, ANIA_11108, ANIA_10986, ANIA_00193, ANIA_08648, ANIA_07792, ANIA_03656, ANIA_03972, ANIA_01082, pphA, ANIA_10093, ANIA_04412, ANIA_06007, ANIA_04713, ANIA_02278, cnaA, ANIA_08432, ANIA_08417, ANIA_02366,
ANIA_01024, ANIA_02661, cps1, ANIA_10096, ANIA_10625, ANIA_07103, ANIA_04967, ANIA_10513, fluG, ANIA_03459, ANIA_02670, ANIA_07538, ANIA_03510, ANIA_11518, ANIA_03636, ANIA_05432, cdc48, ANIA_02938, ANIA_02256, ANIA_03811, cut2, ANIA_06548, ANIA_07789, ANIA_05643, dspD,
ANIA_10780, cbhB, ANIA_08418, ANIA_07492, ANIA_03194, ANIA_02616, ANIA_02724, ANIA_02457, ANIA_10707, ANIA_07925, mph1, ANIA_06815, ANIA_06776, ANIA_08203, ANIA_10677, ANIA_02118, ANIA_00368, ANIA_05092, ANIA_02476, ANIA_10757, axeA, ANIA_09186, ANIA_09436, ANIA_01428, ANIA_02185,
ANIA_10805, ANIA_02739, ANIA_05939, ANIA_03212, ANIA_04603, ANIA_07550, ANIA_02779, ANIA_02482, ANIA_00464, ANIA_04187, drs1, ANIA_06585, chl1, ANIA_07367, ppt1, ANIA_03980, ANIA_07710, ANIA_03707, ANIA_07977, ANIA_01796, ANIA_10010, ANIA_02087, ANIA_01823, ANIA_05384, ANIA_10649,
phzA, ANIA_10652, ANIA_10903, ANIA_08969, ANIA_01956, ANIA_02255, ANIA_00119, ANIA_06462, ANIA_03822, ANIA_07733, ANIA_06743, ANIA_06448, ANIA_05188, ANIA_10079, ANIA_04721, ANIA_10636, ANIA_03629, ANIA_00664, ANIA_02973, ANIA_05514, ANIA_07239, ANIA_01998, ANIA_02098, ANIA_07920, ANIA_02824,
ANIA_03712, AN2528, ANIA_06707, ANIA_10256, ANIA_00556, ANIA_02635, ANIA_03797, ANIA_00210, ANIA_08812, ANIA_05297, ANIA_00939, ANIA_04032, ANIA_08664, ANIA_10194, ANIA_04432, ANIA_08593, ANIA_02360, yphA, orsB, ANIA_08822, dhh1, ANIA_02138, cbhC, ANIA_08476, ANIA_00030,
ANIA_10532, ANIA_00133, ANIA_06470, ANIA_00103, ANIA_01363, idi1, ANIA_00666, ANIA_05036, ANIA_02410, ANIA_07943, ANIA_03885, ANIA_10675, ANIA_10939, ANIA_05253, pps1, ANIA_08201, ANIA_00637, ANIA_05827, sitA, ANIA_05623, ptpB, ANIA_10846, ANIA_00894, ANIA_10632, bimG,
ANIA_01664, ANIA_01675, ANIA_06211

Genes annotated directly: enables, IBA (30):
ANIA_06789, ANIA_11156, ANIA_04776, ANIA_06582, ANIA_09049, ANIA_07899, ANIA_09159, abfA, ANIA_00788, ANIA_09122, ANIA_00529, ANIA_11117, ANIA_06097, alnB, ANIA_03415, ANIA_02112, ANIA_05422, ANIA_08028, ANIA_10993, ANIA_07827, ANIA_01151, afoC, xgeA, ANIA_03883, ANIA_03494,
ANIA_03523, ayg1, ANIA_02031, ANIA_02800, ANIA_00245

Genes annotated directly: enables, IBA; IEA (15):
- ANIA_00009 (uncharacterized protein)
- ANIA_00313 (alpha/beta hydrolase)
- ANIA_00563 (uncharacterized protein)
- ANIA_01100 (uncharacterized protein)
- ANIA_02602 (putative lipase/esterase family protein)
- ANIA_03191 (alpha/beta hydrolase)
- ANIA_04833 (putative esterase/lipase)
- ANIA_05326 (alpha/beta hydrolase)
- ANIA_05501 (alpha/beta hydrolase)
- ANIA_05565 (alpha/beta hydrolase)
- ANIA_07529 (putative zinc metallopeptidase)
- ANIA_07952 (uncharacterized protein)
- ANIA_08242 (alpha/beta hydrolase)
- ANIA_09330 (alpha/beta hydrolase)
- stcI
